inner ear development (GO:0048839)
Mus musculus, miEAA, GO Annotations indirect mature

microRNAs (190):
mmu-miR-590-3p, mmu-miR-3101-5p, mmu-miR-669m-3p, mmu-miR-297a-5p, mmu-miR-101a-3p, mmu-miR-362-5p, mmu-miR-467f, mmu-miR-124-5p, mmu-miR-7013-3p, mmu-let-7e-5p, mmu-miR-3572-3p, mmu-miR-598-3p, mmu-miR-3065-5p, mmu-miR-29a-3p, mmu-miR-467b-3p, mmu-miR-149-5p, mmu-miR-687, mmu-miR-124-3p, mmu-miR-155-5p, mmu-miR-24-3p, mmu-miR-466e-5p, mmu-miR-133a-3p, mmu-miR-322-5p, mmu-miR-324-3p, mmu-let-7f-5p,
mmu-miR-690, mmu-miR-15b-5p, mmu-miR-466i-3p, mmu-miR-294-3p, mmu-miR-466m-3p, mmu-miR-98-5p, mmu-miR-23b-3p, mmu-miR-126a-5p, mmu-miR-378a-3p, mmu-miR-297c-3p, mmu-miR-101b-3p, mmu-let-7c-5p, mmu-miR-181a-5p, mmu-miR-335-3p, mmu-miR-26a-5p, mmu-miR-1912-3p, mmu-miR-150-5p, mmu-miR-297b-5p, mmu-miR-3110-5p, mmu-miR-199b-3p, mmu-miR-743b-5p, mmu-miR-466d-5p, mmu-miR-467g, mmu-miR-466a-5p, mmu-miR-467c-3p,
mmu-miR-129-5p, mmu-miR-3076-5p, mmu-miR-503-5p, mmu-miR-1896, mmu-miR-494-3p, mmu-miR-291a-3p, mmu-miR-669a-3-3p, mmu-miR-1929-5p, mmu-miR-467d-3p, mmu-miR-1958, mmu-miR-190a-5p, mmu-miR-297c-5p, mmu-miR-488-3p, mmu-miR-1960, mmu-miR-302b-3p, mmu-miR-362-3p, mmu-miR-410-3p, mmu-miR-3097-3p, mmu-miR-717, mmu-miR-669b-5p, mmu-let-7g-5p, mmu-miR-466p-5p, mmu-miR-1907, mmu-miR-16-5p, mmu-miR-297b-3p,
mmu-let-7i-5p, mmu-miR-669o-3p, mmu-miR-3090-5p, mmu-miR-1961, mmu-miR-882, mmu-miR-3085-3p, mmu-miR-2136, mmu-miR-7217-5p, mmu-miR-23a-3p, mmu-miR-466l-5p, mmu-miR-3059-5p, mmu-miR-541-5p, mmu-miR-145a-5p, mmu-miR-195a-5p, mmu-miR-5125, mmu-miR-34a-3p, mmu-miR-346-3p, mmu-miR-1198-5p, mmu-miR-466i-5p, mmu-miR-495-3p, mmu-miR-221-3p, mmu-miR-1192, mmu-miR-511-3p, mmu-let-7d-5p, mmu-miR-148a-3p,
mmu-miR-30a-5p, mmu-miR-29b-3p, mmu-miR-144-3p, mmu-miR-31-5p, mmu-miR-378b, mmu-miR-3473d, mmu-miR-34a-5p, mmu-miR-369-3p, mmu-miR-466o-3p, mmu-miR-30b-5p, mmu-let-7a-5p, mmu-miR-223-3p, mmu-miR-30d-5p, mmu-miR-669f-3p, mmu-miR-1187, mmu-miR-210-3p, mmu-miR-18a-5p, mmu-miR-15a-5p, mmu-miR-7b-5p, mmu-miR-692, mmu-miR-452-5p, mmu-miR-374b-5p, mmu-miR-30e-5p, mmu-miR-19b-3p, mmu-miR-466e-3p,
mmu-miR-344d-3p, mmu-miR-466a-3p, mmu-miR-669a-3p, mmu-miR-509-5p, mmu-miR-329-3p, mmu-miR-1897-5p, mmu-miR-9-5p, mmu-miR-466k, mmu-miR-381-3p, mmu-miR-471-3p, mmu-miR-712-5p, mmu-miR-501-5p, mmu-miR-568, mmu-miR-3113-5p, mmu-miR-3470b, mmu-miR-466d-3p, mmu-miR-497a-5p, mmu-let-7b-5p, mmu-miR-222-3p, mmu-miR-3473c, mmu-miR-302a-3p, mmu-miR-3473a, mmu-miR-17-5p, mmu-miR-466f-3p, mmu-miR-141-3p,
mmu-miR-743b-3p, mmu-miR-206-3p, mmu-miR-129-1-3p, mmu-miR-212-5p, mmu-miR-129-2-3p, mmu-miR-27a-3p, mmu-miR-3087-3p, mmu-miR-466g, mmu-miR-186-5p, mmu-miR-34b-5p, mmu-miR-674-5p, mmu-miR-302d-3p, mmu-miR-3057-5p, mmu-miR-105, mmu-miR-185-5p, mmu-miR-1a-3p, mmu-miR-3064-5p, mmu-miR-199a-5p, mmu-miR-425-5p, mmu-miR-200a-3p, mmu-miR-1264-3p, mmu-miR-128-3p, mmu-miR-148b-3p, mmu-miR-743a-3p, mmu-miR-466q,
mmu-miR-344e-3p, mmu-miR-301b-3p, mmu-miR-1197-3p, mmu-miR-3963, mmu-miR-466n-3p, mmu-miR-467e-3p, mmu-miR-758-3p, mmu-miR-295-3p, mmu-miR-3964, mmu-miR-669c-3p, mmu-miR-152-3p, mmu-miR-5101, mmu-miR-34c-5p, mmu-miR-3470a, mmu-miR-5127
